# Heterochromatin

Organism: Homo sapiens
Source: Enrichr library Jensen COMPARTMENTS
Set type: proteins located in a subcellular compartment
Resource: http://compartments.jensenlab.org/

Genes (67):
ATRX BAZ1B BAZ2A BEND3 CBX1 CBX2 CBX3 CBX5 CBX6 CBX7 CBX8 CDKN2A CENPC CHD5 CNOT12 DDX6 DNMT1 DNMT3A EED EME1 ESCO2 FOXC1 H1-4 H1-5 H2AZ1
HELLS HMGA1 HMGA2 HSF1 IKZF1 INCENP KDM4A KDM4D KMT5C LRWD1 MACROH2A1 MBD2 MBD3 MECP2 MPHOSPH8 NCAPD3 ORC2 PCGF2 PHC2 PSIP1 RING1 RNF2 RNF20 RNF40 RRP1B
RRP8 SALL1 SALL4 SATB1 SIRT1 SIRT2 SIRT6 SMARCAD1 SUMO1 SUV39H1 SUZ12 TCP1 TRIM28 UBE2A UBE2B UBE2U UHRF2
